Organism: Homo sapiens
Source: Human Phenotype Ontology gene annotations

Genes with this phenotype in their diseases (54):
- BRCA1 (BRCA1 DNA repair associated): Fanconi anemia (ORPHA:84, occasional)
- SLX4 (SLX4 structure-specific endonuclease subunit): Fanconi anemia (ORPHA:84, occasional)
- SH2B1 (SH2B adaptor protein 1): Proximal 16p11.2 microdeletion syndrome (ORPHA:261197, occasional)
- PALB2 (partner and localizer of BRCA2): Fanconi anemia (ORPHA:84, occasional)
- LMNA (lamin A/C): Hutchinson-Gilford progeria syndrome (ORPHA:740, frequent)
- MAD2L2 (mitotic arrest deficient 2 like 2): Fanconi anemia (ORPHA:84, occasional)
- RREB1 (ras responsive element binding protein 1): 22q11.2 deletion syndrome (ORPHA:567, occasional)
- GLA (galactosidase alpha): Fabry disease (ORPHA:324, frequent)
- FANCC (FA complementation group C): Fanconi anemia (ORPHA:84, occasional)
- FBN1 (fibrillin 1): Shprintzen-Goldberg syndrome (ORPHA:2462, frequent)
- CHD7 (chromodomain helicase DNA binding protein 7): CHARGE syndrome (ORPHA:138, frequent)
- HIRA (histone cell cycle regulator): 22q11.2 deletion syndrome (ORPHA:567, occasional)
- FANCA (FA complementation group A): Fanconi anemia (ORPHA:84, occasional)
- AMMECR1 (AMMECR nuclear protein 1): Alport syndrome-intellectual disability-midface hypoplasia-elliptocytosis syndrome (ORPHA:86818, occasional)
- GP1BB (glycoprotein Ib platelet subunit beta): 22q11.2 deletion syndrome (ORPHA:567, occasional)
- FANCF (FA complementation group F): Fanconi anemia (ORPHA:84, occasional)
- COMT (catechol-O-methyltransferase): 22q11.2 deletion syndrome (ORPHA:567, occasional)
- BRIP1 (BRCA1 interacting DNA helicase 1): Fanconi anemia (ORPHA:84, occasional)
- ZMPSTE24 (zinc metallopeptidase STE24): Hutchinson-Gilford progeria syndrome (ORPHA:740, frequent)
- MLX (MAX dimerization protein MLX): Takayasu arteritis (ORPHA:3287, frequent)
- FANCI (FA complementation group I): Fanconi anemia (ORPHA:84, occasional)
- CHRNG (cholinergic receptor nicotinic gamma subunit): Autosomal recessive multiple pterygium syndrome (ORPHA:2990, occasional)
- SEMA3E (semaphorin 3E): CHARGE syndrome (ORPHA:138, frequent)
- FANCE (FA complementation group E): Fanconi anemia (ORPHA:84, occasional)
- UBE2T (ubiquitin conjugating enzyme E2 T): Fanconi anemia (ORPHA:84, occasional)
- JMJD1C (jumonji domain containing 1C): 22q11.2 deletion syndrome (ORPHA:567, occasional)
- UFD1 (ubiquitin recognition factor in ER associated degradation 1): 22q11.2 deletion syndrome (ORPHA:567, occasional)
- ARVCF (ARVCF delta catenin family member): 22q11.2 deletion syndrome (ORPHA:567, occasional)
- TBX1 (T-box transcription factor 1): 22q11.2 deletion syndrome (ORPHA:567, occasional)
- GNPTAB (N-acetylglucosamine-1-phosphate transferase subunits alpha and beta): Mucolipidosis type II (ORPHA:576, occasional)
- RFWD3 (ring finger and WD repeat domain 3): Fanconi anemia (ORPHA:84, occasional)
- MYH3 (myosin heavy chain 3): Autosomal recessive multiple pterygium syndrome (ORPHA:2990, occasional)
- FAAP100 (FA core complex associated protein 100): Fanconi anemia (ORPHA:84, occasional)
- FANCD2 (FA complementation group D2): Fanconi anemia (ORPHA:84, occasional)
- IL12B (interleukin 12B): Takayasu arteritis (ORPHA:3287, frequent)
- ACSL4 (acyl-CoA synthetase long chain family member 4): Alport syndrome-intellectual disability-midface hypoplasia-elliptocytosis syndrome (ORPHA:86818, occasional)
- KCNE5 (potassium voltage-gated channel subfamily E regulatory subunit 5): Alport syndrome-intellectual disability-midface hypoplasia-elliptocytosis syndrome (ORPHA:86818, occasional)
- BRAF (B-Raf proto-oncogene, serine/threonine kinase): LEOPARD syndrome 3 (OMIM:613707)
- FANCL (FA complementation group L): Fanconi anemia (ORPHA:84, occasional)
- TMEM70 (transmembrane protein 70): TMEM70-related mitochondrial encephalo-cardio-myopathy (ORPHA:1194, frequent)
- SEC24C (SEC24 homolog C, COPII component): 22q11.2 deletion syndrome (ORPHA:567, occasional)
- HLA-B (major histocompatibility complex, class I, B): Takayasu arteritis (ORPHA:3287, frequent)
- MMP21 (matrix metallopeptidase 21): heterotaxy, visceral, 7, autosomal (OMIM:616749, 1/14)
- RAD51 (RAD51 recombinase): Fanconi anemia (ORPHA:84, occasional)
- SKI (SKI proto-oncogene): Shprintzen-Goldberg syndrome (ORPHA:2462, frequent)
- BRCA2 (BRCA2 DNA repair associated): Fanconi anemia (ORPHA:84, occasional)
- FANCB (FA complementation group B): Fanconi anemia (ORPHA:84, occasional)
- XRCC2 (X-ray repair cross complementing 2): Fanconi anemia (ORPHA:84, occasional)
- ERCC4 (ERCC excision repair 4, endonuclease catalytic subunit): Fanconi anemia (ORPHA:84, occasional)
- FANCM (FA complementation group M): Fanconi anemia (ORPHA:84, occasional)
- FANCG (FA complementation group G): Fanconi anemia (ORPHA:84, occasional)
- RPS6KA3 (ribosomal protein S6 kinase A3): Coffin-Lowry syndrome (ORPHA:192, occasional)
- MAP2K2 (mitogen-activated protein kinase kinase 2): cardiofaciocutaneous syndrome 4 (OMIM:615280, 1/1)
- RAD51C (RAD51 paralog C): Fanconi anemia (ORPHA:84, occasional)

Further genes annotated to more specific terms (136):
DOHH, METTL27, TRAF7, RAI1, BBS2, STX1A, B3GAT3, ARSK, IFT122, GTF2IRD1, SKIC2, BCAS3, CAPN15, ZFX, LIMK1, ARHGAP31, MMP2, BAZ1B, NFE2L2, KIF3B, NKX2-5, YY1AP1, FOXE3, BCOR, MYOCD,
EDNRA, EFEMP2, TGFBR2, LRPPRC, TGFB3, GTF2I, MAP3K7, ACTB, PRKG1, WT1, SMAD2, MED16, GBA1, NXN, PPM1D, RPL26, TAB2, SPTBN1, TBL2, RIGI, SMAD4, GTF2IRD2, NFIX, GATA5, MYH7,
MYH11, NCF1, ADA2, PACS1, ROBO4, GATA6, B3GALT6, RFC2, KANSL1, GJA5, MAT2A, CIROZ, KDM2B, VPS37D, BUD23, WDR83OS, SMC3, DPF2, NOTCH1, SMAD3, ADAMTS19, ZEB2, KDM6A, SKIC3, MFAP5,
NAA10, KDM6B, UGGT1, BUD13, POLR1A, HGD, NOTCH3, PUF60, CHST3, NADSYN1, FDFT1, XYLT2, SGO1, THSD4, FKBP6, ELN, RAC1, TGFB2, LRRC7, MCTP2, SLC25A24, FBN2, SNIP1, RAP1B, FOXF1,
ZNF462, MMP14, KMT2D, HEY2, LZTR1, TNXB, CREBBP, EP300, SRY, OGT, WAC, H3-3A, TMEM270, PPP1R13L, MLXIPL, LOX, PPP2R5D, CBL, ACTA2, CLIP2, HNRNPK, FLNA, IFIH1, AGO2, EIF4H,
SCAF4, CCNQ, DNAJC30, ABCC9, GJA8, ZMYM3, TAF2, MYLK, TGFBR1, SMAD6, PLCH1

Phenotype: Abnormal aortic valve morphology
Any abnormality of the aortic valve.
Identifier: HP:0001646
Synonyms: Abnormality of the aortic valve
Parent terms: is a Abnormal heart valve morphology
Child terms with annotated genes: Aortic valve calcification (11); Dysplastic aortic valve (4); Aortic valve atresia (4); Abnormal aortic valve cusp morphology (129)
